Organism: Homo sapiens
Source: Harmonizome dataset HMDB Metabolites of Enzymes
Set type: metabolite
Association: protein-metabolite associations by manual literature curation
Measurement: association by literature curation

Genes (34):
- CPT1A (carnitine palmitoyltransferase 1A)
- DGAT2 (diacylglycerol O-acyltransferase 2)
- APOA4 (apolipoprotein A4)
- SLC27A1 (solute carrier family 27 member 1)
- APOA1 (apolipoprotein A1)
- APOA5 (apolipoprotein A5)
- APOC3 (apolipoprotein C3)
- LIPG (lipase G, endothelial type)
- LPL (lipoprotein lipase)
- PNLIPRP1 (pancreatic lipase related protein 1)
- CD36 (CD36 molecule (CD36 blood group))
- P4HB (prolyl 4-hydroxylase subunit beta)
- LIPC (lipase C, hepatic type)
- LIPA (lipase A, lysosomal acid type)
- PNPLA3 (patatin like domain 3, 1-acylglycerol-3-phosphate O-acyltransferase)
- PNPLA4 (patatin like domain 4, phospholipase and triacylglycerol lipase)
- MOGAT2 (monoacylglycerol O-acyltransferase 2)
- CPT1B (carnitine palmitoyltransferase 1B)
- MTTP (microsomal triglyceride transfer protein)
- MOGAT1 (monoacylglycerol O-acyltransferase 1)
- LIPE (lipase E, hormone sensitive type)
- APOE (apolipoprotein E)
- MOGAT3 (monoacylglycerol O-acyltransferase 3)
- APOB (apolipoprotein B)
- CPT2 (carnitine palmitoyltransferase 2)
- CEL (carboxyl ester lipase)
- CES1 (carboxylesterase 1)
- MGLL (monoglyceride lipase)
- PLB1 (phospholipase B1)
- PNLIPRP2 (pancreatic lipase related protein 2 (gene/pseudogene))
- CETP (cholesteryl ester transfer protein)
- PNLIP (pancreatic lipase)
- LIPF (lipase F, gastric type)
- DGAT1 (diacylglycerol O-acyltransferase 1)

Set: TG(22:5(4Z,7Z,10Z,13Z,16Z)/24:1(15Z)/20:4(8Z,11Z,14Z,17Z))
Link: http://www.hmdb.ca/metabolites/HMDB55024
